# fibroblast growth factor binding

Organism: Homo sapiens
Source: Harmonizome dataset GO Molecular Function Annotations 2015
Set type: molecular function

Interacting selectively and non-covalently with a fibroblast growth factor. (Gene Ontology, GO_0017134)

Genes (20):
RPS2, FGFR3, THBS1, CEP57, FGFR4, S100A13, KLB, KL, TGFBR3, SCN5A, FGFR2, FGFBP3, FGFBP1, FGFRL1, API5, CXCL13, RPS19, GPC1, FIBP, FGFR1

Link: http://amigo.geneontology.org/amigo/term/GO:0017134
